# urinary bladder neoplasms

Organism: Homo sapiens
Source: Harmonizome dataset GAD Gene-Disease Associations
Set type: disease
Association: gene-disease associations curated from genetic association studies
Measurement: genetic association by data aggregation from genome-wide association and other genetic association studies

Genes (13):
CLPTM1L, FGFR3, GNB4, GSTM1, GSTT1, NAT1, NAT2, PSCA, SLC14A1, TACC3, UGT1A10, UGT1A8, XRCC1
